Organism: Homo sapiens
Source: ChEA3 tissue library, liver
Content: genes co-expressed with the factor in samples of this tissue

Co-expressed genes (300):
OR4A14P, ZNF829, SPINK9, AC016712.1, REXO1L1P, ZNF429, TAF9BP1, ZNF234, STK3, PPP5D1P, HTR1DP1, RP11-307A17.2, NPFFR1, CCDC122, RP11-624D20.1, OR7D2, ZNF382, NOS1, RGS17P1, CNTLN, AC026348.1, DDX10P1, RPL5P4, ZNF471, MAB21L3,
CIMIP5, ADAMTSL3, ZNF233, PCDHGA8, ELOCP31, RPSAP36, PGM5P2, ZSCAN30, ZNF708, POU5F2, CCDC144BP, CCDC30, SLC35E3, RP11-410L14.1, ZKSCAN3, C2orf81, RNASEL, RP1-95L4.3, ZNF506, SLC7A14, ZNF667, RP11-648O15.1, ZNF225, RP13-36G14.3, MGAT4C,
RP11-5N19.3, GABPB2, DDX50P1, TCF23, ST8SIA5, AC110299.5, KIR3DX1, RPL12P20, PEX12P1, NEK1, PINLYP, RP11-157K17.5, ZNF585A, CCDC144A, MTCO1P28, KCTD18, TBP, AC062016.2, TMEM236, MBD5, RP11-791G16.2, AL365202.1, CCDC90B, HELB, ZNF793,
SLCO1A2, AP4S1, SERPINA13P, HMGN1P33, RP11-2A1.1, ZFP14, ZAN, FAM228B, OR56A7P, CTD-2301A4.3, AL049794.1, TERF1P5, PIBF1, OR2J4P, SHPRH, TOB2P1, AC008565.1, NUTM2F, ANKAR, CYP4F8, RP11-493L12.6, MYCBPAP, RP11-365F18.3, TBC1D32, PARP11,
RP11-44D5.1, POLR3DP1, ZFP82, ERVFRD-3, USP17L9P, ASTN2, RP1-76C18.1, RP11-515C16.1, ZNF440, RPS12P5, MTND6P19, YPEL5P2, HSP90B2P, TMEM116, LYRM7, MTRFR, DNAJC24, CTD-2302E22.5, RP13-582O9.6, C11orf65, BRWD1, RP11-1H15.1, RP11-477J21.2, PHC3, HRH4,
INTU, RP1-217P22.2, ZNF835, MEIOC, RP11-213G2.3, RP11-1029M24.4, UBXN2A, HTN3, RP11-451H23.1, RP11-212J19.1, ZNF665, SSBP2, RPS6KA5, KIF6, SLC24A4, ARL5AP3, SRFBP1, TRIM13, LRRC57, PBOV1, FAR1P1, VPS13B, MORN3, RP11-484L7.1, CDKAL1,
RP11-47I22.4, SLC19A4P, WDR31, HSP90AB4P, ARID4B, ZNF554, NATP, RP11-15G8.1, CYP2A7P1, AK9, DRAXIN, CCDC169, ZNF791, TYW5, CTD-2554C21.2, RP11-34P1.4, ZNF639, USP8, RP11-597D13.7, LRRFIP1, AC073065.3, OR4F17, RP11-76H14.2, HAUS3, GLB1L3,
GTPBP8, RP11-169L17.3, RP11-526I8.2, HIGD1AP17, CRPPA, KCNA7, FBXO48, DRC9, NEK5, HTN1, ZNF101, TPRX1, NOPCHAP1, FER, SCAI, AL023806.1, MCF2L2, SCYL3, NANOG, AC092881.1, ZNF844, CEP57L1, IARS2P1, LINC02898, CLN5,
RNF148, ZNF8, DNAJC28, RP11-454F8.2, FSIP2, DDX25, PLEKHA3, GVINP1, RP11-459D22.1, EPPIN, MOBP, ZMYM5, CTC-498M16.3, LYST, THUMPD1, RGMA, SENP7, RP11-536C10.3, RP1-121G13.3, BDP1, ZNF559, ATXN7, CHD9, CEP97, AGO3,
ZNF555, MRPS17P1, ZNF99, LDHAL6CP, SLC14A2, TMEM78, AC008072.1, METTL8, MLANA, ZNF426, PPIL4, RP11-531F16.3, PEAK1, ZNF850, ZNF716, SAG, EIF4E, CYB5R4, SHOC1, GYG2P1, ZNF644, RP4-701O16.5, SLC60A2, CCDC66, TRMT10B,
ZNF573, ZNF726, FGF13, RP11-570L14.1, GPALPP1, TRNT1, RP11-344P13.3, EID2B, ZNF677, CWF19L2, HINFP, NPAT, ADGRD2, DUTP6, CLLU1, CYB5R5, CCDC15, CHST12, OPHN1, BCAS4, RP11-809N15.3, CFAP251, C17orf75, ZBTB8B, USP17L6P,
SLFN12L, IFT81, KPNA5, ZNF347, USP33, CARF, NME9, ZNF85, RP11-583F2.1, PAAF1, DOCK8-AS1, SLC9A4, LRRC74B, EMSY, RC3H1, CREBRF, ZNF292, OPRD1, ICE2, NOS2P3, TET2, VPS26AP1, PDS5B, ZNF606, RNFT2

Transcription factor: ZNF568 (zinc finger protein 568)
